hidradenitis suppurativa
Drosophila melanogaster, Alliance of Genome Resources disease annotations

A hidradenitis that is characterized by chronic inflammation of the apocrine sweat glands, has symptom painful nodules, abscesses, sinus tract formation, scarring, erythema, pruritis, and pain, and has material basis in chronic inflammation of the apocrine sweat glands leading to recurrent folliculitis and an accompanying immune response that worsens inflammation.

Identifier: DOID:2280
Synonyms: acne inversa; acne inversas; suppurative hidradenitis
Parent terms: is a hidradenitis; is a Bacterial Skin Diseases; is a Suppuration
Evidence codes: IEA electronic annotation

Associated genes (3):
- pen-2 (presenilin enhancer): implicated via orthology, IEA based on PSENEN (Hsa)
- Nct (Nicastrin): implicated via orthology, IEA based on NCSTN (Hsa)
- Psn (Presenilin): implicated via orthology, IEA based on PSEN1 (Hsa), psen1 (Dre)
